Organism: Danio rerio
Source: Gene Ontology annotations
Aspect: molecular function
Evidence codes: IBA biological aspect of ancestor; IDA direct assay; IEA electronic annotation; ISS sequence or structural similarity

Genes annotated directly (9):
- ago3a (argonaute RISC catalytic component 3a): enables, IBA; IEA
- spout1 (SPOUT domain containing methyltransferase 1): enables, IBA
- ybx1 (Y box binding protein 1): enables, ISS
- tarbp2 (TAR (HIV) RNA binding protein 2): enables, IEA
- ago2 (argonaute RISC catalytic component 2): enables, IDA PMID:20448148; IBA; IEA
- zc3h7ba (zinc finger CCCH-type containing 7Ba): enables, IEA; IBA
- zc3h7bb (zinc finger CCCH-type containing 7Bb): enables, IEA
- ago3b (argonaute RISC catalytic component 3b): enables, IBA; IEA
- trim71 (tripartite motif containing 71, E3 ubiquitin protein ligase): enables, IEA

GO term: miRNA binding
Binding to a microRNA, a 21-23 nucleotide RNA that is processed from a stem-loop RNA precursor (pre-miRNA) that is encoded within plant and animal genomes.
Identifier: GO:0035198
Synonyms: microRNA binding
Parent terms: is a regulatory RNA binding
